Organism: Caenorhabditis elegans
Source: WormBase anatomy annotations

Genes expressed here (4):
- cho-1 (High-affinity choline transporter 1): WBPaper00049020
- gpa-15 (Guanine nucleotide-binding protein alpha-15 subunit): uncertain, WBPaper00003465
- ida-1 (Receptor-type tyrosine-protein phosphatase-like ida-1): WBPaper00004433
- unc-17 (Vesicular acetylcholine transporter unc-17): WBPaper00049020

Structure: CA1
Male specific cell, not reconstructed
Identifier: WBbt:0003809
Parent terms: is a serotonergic neuron; is a CA neuron
